microRNA set: chr3 108040385 108045257
Species: Gallus gallus
Database: miEAA, miRBase Cluster precursor

microRNAs (2):
- gga-mir-206
- gga-mir-133b
